Gene list: TRAK2
Species: Homo sapiens
Database: Enrichr library BioPlex 2017
Set type: proteins that physically interact with the named protein or belong to its complex
Resource: http://bioplex.hms.harvard.edu/

Genes (26):
ACAD11, CARD19, CKAP2, DTNBP1, FOXK1, GSK3A, GSK3B, KIF1B, KIF5A, KIF5B, KIF5C, KLC1, KLC2, KLC4, MAP7D3, NEDD1, OGT, PLK1, PRKAA1, PRKAB2, RHOT1, SACK1D, SNAPIN, TEDC1, TRAK1,
TRIM71
